# congenital hemolytic anemia

Organism: Mus musculus
Source: Rat Genome Database disease ontology annotations
Evidence codes: IMP mutant phenotype; ISO sequence orthology

Hemolytic anemia due to various intrinsic defects of the erythrocyte.

Genes annotated directly (6):
- Gpi1 (glucose-6-phosphate isomerase 1): ISO PMID:8499925; ISO PMID:9856489
- Rhd (Rh blood group, D antigen): ISO from CTD PMID:9657769
- Hbb-b1 (hemoglobin, beta adult major chain): ISO from ClinVar PMID:16790675
- Gsr (glutathione reductase): ISO PMID:947404
- Slc4a1 (solute carrier family 4 (anion exchanger), member 1): IMP PMID:8841202; ISO PMID:16227998
- Hbb-b2 (hemoglobin, beta adult minor chain): ISO PMID:1520632; ISO PMID:2599881

Further genes annotated to more specific terms (188):
Shoc2, Mgat2, Myom1, Rapsn, Tpi1, Umps, Vps13d, Cfb, Slc12a1, Klf1, Gata1, Arid1a, Hk1, Nt5c3, Il5, Atrx, Piezo1, Calcrl, Arid1b, Gstm1, Vegfa, Tfrc, Nfe2l2, Rhag, Adamts3,
Mdm2, Cdc42, Sufu, Rock2, Igfbp3, Ppp1r15a, Sec23b, Mdfic, Alad, Apob, Prkar1a, Tk2, Irak4, Hmox1, Cbl, Cdan1, Ehbp1l1, Ascc1, Mybphl, Vcam1, Pgf, Hagh, Rit1, Hbb, Flt4,
Hp, Cyb5a, Gstt1, Hamp, G6pdx, Hfe, Flvcr1, Mbl2, Kif23, Hba-a1, Dnah14, Ank1, H2-Ab1, Cox4i2, Ryr3, Ctsa, Slc26a3, Foxp3, Gusb, Gpx1, Man2a1, Il10, Gh, Bcl11a, Mocs3,
Ryr1, Ccbe1, Kcnn4, Tgfb1, Pklr, Nsd1, Aars2, Tert, Ackr1, Tnnt2, Lars2, Apoe, Wdr44, Alb, Selp, Tfr2, Spta1, Lcn2, Col1a1, Racgap1, Il6, Il1a, Add2, Diaph3, Pjvk,
Szt2, Pafah1b1, Hbb-bh1, Slc17a5, Mthfr, Ntrk1, Il1b, Ammecr1, Slc7a7, Epo, Ifng, Cask, Cyp2c66, Nkx2-5, Myo18a, Hmbs, Zrsr2, Cdin1, Lbr, Nppb, Ubn1, Cacna1h, Ak1, Galnt14, Ptpn11,
Gss, Hba-a2, Gclc, Fen1, Rnf213, Dhodh, Cttn, Smarcb1, Cln5, Cad, Cyp1a2, Notch2, Gch1, Acta1, Cftr, Serpinf1, Dhcr24, C3, Neu1, Ube2q2, Epb42, Zmiz1, Lztr1, Prpf19, Tnf,
Hbb-y, F2, Chrna1, Hbs1l, Sptb, Myrf, Pecam1, Gcdh, Ikbkg, Gba1, F3, Pon1, Sos1, Tbx1, Epb41, Fzd6, Gldn, Cyp2c38, Serpina11, Abcc6, Sftpa1, Lpin2, Foxc2, Cd40lg, Vps4a,
Kif19a, Atp11c, Ephb4, Nos3, Svopl, Cd36, Trio, Thsd1, Pde9a, Neb, Mpdu1, Cyb5r3, Ins2

Identifier: DOID:589
Synonyms: ANEMIA, NEONATAL HEMOLYTIC, FATAL AND NEAR-FATAL; congenital hemolytic anaemia; congenital hemolytic anemias; FAMILIAL HEMOLYTIC ANEMIA; hereditary hemolytic anaemia; Hereditary Hemolytic Anemia
Parent terms: is a physical disorder; is a hemolytic anemia
Child terms with annotated genes: overhydrated hereditary stomatocytosis (1); dehydrated hereditary stomatocytosis (2); X-linked congenital hemolytic anemia (1); hereditary spherocytosis (15); congenital dyserythropoietic anemia (16); hereditary elliptocytosis (6); hemoglobinopathy (153); congenital nonspherocytic hemolytic anemia (18); glucosephosphate dehydrogenase deficiency (8); Rh-Null Disease, Amorph Type (1)
